Lung_Miko09_76genes
Homo sapiens, GeneSigDB

Table 1. miRNA microarray profiling of SCLC cell lines H69  HTB-184 and HTB-172  compared to normal lung

Tissue: Lung
Study organism: Human
Platform: miRNA Array
Source paper: PMID 19895320, Table11

Genes (74):
MIR206, MIR200A, MIR92A2, MIR190A, MIR133B, MIR142, MIR502, MIR451A, MIR222, MIR146A, MIR128-2, MIR106B, MIR199A2, MIR29B2, MIR181C, MIR490, MIR17, MIR92A1, MIR338, MIR199B, MIR130B, MIR19B1, MIR181D, MIR296, MIR302C,
MIR374A, MIR375, MIR128-1, MIR29C, MIR200B, MIR214, MIR182, MIR20A, MIR93, MIR150, MIR141, MIR20B, MIR32, MIR325, MIR335, MIR29B1, MIR29A, MIR145, MIR126, MIR200C, MIR10B, MIR19A, MIR25, MIR514A1, MIR429,
MIR100, MIR301A, MIR9-1, MIR143, MIR511, MIR34A, MIR19B2, MIR135B, MIR512-2, MIR33A, MIR125B1, MIR106A, MIR96, MIR224, MIR497, MIR506, MIR7-1, MIR223, MIR363, MIR494, MIR95, MIR155, MIR18A, MIR183
